Gene set: Pollen tube tip
Species: Homo sapiens
Database: Enrichr library Jensen COMPARTMENTS
Set type: proteins located in a subcellular compartment
Resource: http://compartments.jensenlab.org/

Genes (28):
- CALM1 (calmodulin 1)
- SOD1 (superoxide dismutase 1)
- CYS1 (cystin 1)
- VAMP7 (vesicle associated membrane protein 7)
- FMN1 (formin 1)
- PLEK (pleckstrin)
- GSN (gelsolin)
- CYTH1 (cytohesin 1)
- OPN1LW (opsin 1, long wave sensitive)
- AGPS (alkylglycerone phosphate synthase)
- MCF2L2 (MCF.2 cell line derived transforming sequence-like 2)
- DEGS1 (delta 4-desaturase, sphingolipid 1)
- SERPINA4 (serpin family A member 4)
- RAB11A (RAB11A, member RAS oncogene family)
- PPP3R2 (protein phosphatase 3 regulatory subunit B, beta)
- NMUR2 (neuromedin U receptor 2)
- CALM3 (calmodulin 3)
- EXOC1 (exocyst complex component 1)
- CHP1 (calcineurin like EF-hand protein 1)
- COG8 (component of oligomeric golgi complex 8)
- STARD13 (StAR related lipid transfer domain containing 13)
- TAX1BP3 (Tax1 binding protein 3)
- CALM2 (calmodulin 2)
- PPA1 (inorganic pyrophosphatase 1)
- ITGAV (integrin subunit alpha V)
- RAB2A (RAB2A, member RAS oncogene family)
- COG3 (component of oligomeric golgi complex 3)
- PIK3C2A (phosphatidylinositol-4-phosphate 3-kinase catalytic subunit type 2 alpha)
